Allergic Conjunctivitis
Homo sapiens, DisGeNET, all sources

UMLS: C0009766
Class: Disease or Syndrome

Score 0.1 to 0.3 (5):
IFNG, IRF1, LCK, CCL5, CCL11

Score below 0.1, mostly text-mined (33):
- IL13 (interleukin 13)
- IL4 (interleukin 4)
- TLR2 (toll like receptor 2)
- POSTN (periostin)
- ANXA1 (annexin A1)
- EPHB2 (EPH receptor B2)
- FPR2 (formyl peptide receptor 2)
- IL5 (interleukin 5)
- IL17A (interleukin 17A)
- LGALS3 (galectin 3)
- NGF (nerve growth factor)
- SERPINE1 (serpin family E member 1)
- SERPINB2 (serpin family B member 2)
- PLG (plasminogen)
- MAPK1 (mitogen-activated protein kinase 1)
- MAPK8 (mitogen-activated protein kinase 8)
- CCL2 (C-C motif chemokine ligand 2)
- CCL7 (C-C motif chemokine ligand 7)
- SOD3 (superoxide dismutase 3)
- SPP1 (secreted phosphoprotein 1)
- TAC1 (tachykinin precursor 1)
- TEK (TEK receptor tyrosine kinase)
- TMSB4X (thymosin beta 4 X-linked)
- TNF (tumor necrosis factor)
- TRPV1 (transient receptor potential cation channel subfamily V member 1)
- TRPA1 (transient receptor potential cation channel subfamily A member 1)
- SOCS3 (suppressor of cytokine signaling 3)
- SOCS5 (suppressor of cytokine signaling 5)
- TSLP (thymic stromal lymphopoietin)
- IL33 (interleukin 33)
- MIR146A (microRNA 146a)
- CCR2 (C-C motif chemokine receptor 2)
- LOC102723971 (lipocalin 1-like)
